# Eccrine acrospiroma

Organism: Homo sapiens
Source: Enrichr library Rare Diseases AutoRIF Gene Lists
Set type: genes associated with a disease
Resource: https://amp.pharm.mssm.edu/geneshot/

Genes (132):
- NMS (neuromedin S)
- SLN (sarcolipin)
- KL (klotho)
- MUC5AC (mucin 5AC, oligomeric mucus/gel-forming)
- NES (nestin)
- MED12 (mediator complex subunit 12)
- STAR (steroidogenic acute regulatory protein)
- PCNA (proliferating cell nuclear antigen)
- ME1 (malic enzyme 1)
- NANOG (Nanog homeobox)
- CD68 (CD68 molecule)
- CA9 (carbonic anhydrase 9)
- HP (haptoglobin)
- ACTA2 (actin alpha 2, smooth muscle)
- CFP (complement factor properdin)
- EGFR (epidermal growth factor receptor)
- CEACAM5 (CEA cell adhesion molecule 5)
- NOS2 (nitric oxide synthase 2)
- CD44 (CD44 molecule (IN blood group))
- DDT (D-dopachrome tautomerase)
- TGFB1 (transforming growth factor beta 1)
- CA2 (carbonic anhydrase 2)
- PRKN (parkin RBR E3 ubiquitin protein ligase)
- PORCN (porcupine O-acyltransferase)
- ERBB4 (erb-b2 receptor tyrosine kinase 4)
- KRT15 (keratin 15)
- AFP (alpha fetoprotein)
- ITCH (itchy E3 ubiquitin protein ligase)
- MYC (MYC proto-oncogene, bHLH transcription factor)
- CTNNB1 (catenin beta 1)
- CAST (calpastatin)
- CD99 (CD99 molecule (Xg blood group))
- CD1A (CD1a molecule)
- TPM3 (tropomyosin 3)
- PDGFRA (platelet derived growth factor receptor alpha)
- KRT5 (keratin 5)
- S100B (S100 calcium binding protein B)
- EWSR1 (EWS RNA binding protein 1)
- BCR (BCR activator of RhoGEF and GTPase)
- BRAF (B-Raf proto-oncogene, serine/threonine kinase)
- B2M (beta-2-microglobulin)
- LUM (lumican)
- ACCS (1-aminocyclopropane-1-carboxylate synthase homolog (inactive))
- NNAT (neuronatin)
- SCAP (SREBF chaperone)
- FAS (Fas cell surface death receptor)
- GJB6 (gap junction protein beta 6)
- EGF (epidermal growth factor)
- SOX10 (SRY-box transcription factor 10)
- CD4 (CD4 molecule)
- BCL2 (BCL2 apoptosis regulator)
- VIM (vimentin)
- GAN (gigaxonin)
- MIB1 (MIB E3 ubiquitin protein ligase 1)
- POLE (DNA polymerase epsilon, catalytic subunit)
- COIL (coilin)
- MAML2 (mastermind like transcriptional coactivator 2)
- NUCLEOLIN (nucleolin multifunctional protein)
- KRT14 (keratin 14)
- GFAP (glial fibrillary acidic protein)
- STAT3 (signal transducer and activator of transcription 3)
- ATF2 (activating transcription factor 2)
- APOD (apolipoprotein D)
- KRT1 (keratin 1)
- ABO (ABO, alpha 1-3-N-acetylgalactosaminyltransferase and alpha 1-3-galactosyltransferase)
- CSK (C-terminal Src kinase)
- MLANA (melan-A)
- CCNH (cyclin H)
- REN (renin)
- KIT (KIT proto-oncogene, receptor tyrosine kinase)
- PTEN (phosphatase and tensin homolog)
- INA (internexin neuronal intermediate filament protein alpha)
- CRTC1 (CREB regulated transcription coactivator 1)
- PIK3CA (phosphatidylinositol-4,5-bisphosphate 3-kinase catalytic subunit alpha)
- WNT10A (Wnt family member 10A)
- CDKN2A (cyclin dependent kinase inhibitor 2A)
- ADM (adrenomedullin)
- PIP (prolactin induced protein)
- ANG (angiogenin)
- BAD (BCL2 associated agonist of cell death)
- HRAS (HRas proto-oncogene, GTPase)
- CRTC3 (CREB regulated transcription coactivator 3)
- CAPS (calcyphosine)
- KRAS (KRas proto-oncogene, GTPase)
- AMT (aminomethyltransferase)
- LEPR (leptin receptor)
- POU5F1 (POU class 5 homeobox 1)
- KRT20 (keratin 20)
- STK11 (serine/threonine kinase 11)
- APC (APC regulator of Wnt signaling pathway)
- MUC2 (mucin 2, oligomeric mucus/gel-forming)
- HEYL (hes related family bHLH transcription factor with YRPW motif like)
- PAX8 (paired box 8)
- CKAP4 (cytoskeleton associated protein 4)
- NOTO (notochord homeobox)
- POR (cytochrome p450 oxidoreductase)
- NODAL (nodal growth differentiation factor)
- MEN1 (menin 1)
- FES (FES proto-oncogene, tyrosine kinase)
- KRT77 (keratin 77)
- TP63 (tumor protein p63)
- CD34 (CD34 molecule)
- SACS (sacsin molecular chaperone)
- GSK3B (glycogen synthase kinase 3 beta)
- PALM (paralemmin)
- CYLD (CYLD lysine 63 deubiquitinase)
- AGA (aspartylglucosaminidase)
- TCF3 (transcription factor 3)
- ABL1 (ABL proto-oncogene 1, non-receptor tyrosine kinase)
- DKK2 (dickkopf Wnt signaling pathway inhibitor 2)
- CDX2 (caudal type homeobox 2)
- RET (ret proto-oncogene)
- TP53 (tumor protein p53)
- SRI (sorcin)
- AKT1 (AKT serine/threonine kinase 1)
- ERBB2 (erb-b2 receptor tyrosine kinase 2)
- LTA (lymphotoxin alpha)
- MKI67 (marker of proliferation Ki-67)
- S100A2 (S100 calcium binding protein A2)
- MCC (MCC regulator of Wnt signaling pathway)
- RAN (RAN, member RAS oncogene family)
- STRADA (STE20 related adaptor alpha)
- IDE (insulin degrading enzyme)
- VEGFA (vascular endothelial growth factor A)
- RB1 (RB transcriptional corepressor 1)
- ME2 (malic enzyme 2)
- MME (membrane metalloendopeptidase)
- GDA (guanine deaminase)
- KRT7 (keratin 7)
- TGFB2 (transforming growth factor beta 2)
- LAT (linker for activation of T cells)
- ABR (ABR activator of RhoGEF and GTPase)
